Organism: Homo sapiens
Source: DisGeNET, all sources
Class: Disease or Syndrome

Score below 0.1, mostly text-mined (19):
TGFBR3 AR BMP7 INSL3 SRY AMH BAK1 CAD DMRT1 ESR1 ESR2 NR5A1 KITLG POU5F1 SLC22A3 SOX9 SPRY4 POU5F1P3 POU5F1P4

Disease: Testicular dysgenesis syndrome
UMLS: C2919755
